microRNA set: GUGGUUC
Species: Mus musculus
Database: miEAA, miRBase Seed family mature

microRNAs (1):
mmu-miR-203-5p
